# diffuse pediatric-type high-grade glioma, H3-wildtype and IDH-wildtype

Organism: Homo sapiens
Source: Rat Genome Database disease ontology annotations
Evidence codes: IAGP association of genotype and phenotype

A high grade glioma that is characterized by the absence of histone H3, IDH1, and IDH2 mutations.

Genes annotated directly (28):
- ARID1A (AT-rich interaction domain 1A): IAGP from ClinVar PMID:23202128
- FGFR3 (fibroblast growth factor receptor 3): IAGP from ClinVar PMID:25741868
- DICER1 (dicer 1, ribonuclease III): IAGP from ClinVar PMID:21266384
- SMARCA4 (SWI/SNF related BAF chromatin remodeling complex subunit ATPase 4): IAGP from ClinVar PMID:27993330
- PDGFRA (platelet derived growth factor receptor alpha): IAGP from ClinVar PMID:15928335; IAGP from ClinVar PMID:24705250
- FANCA (FA complementation group A): IAGP from ClinVar PMID:25741868
- ALK (ALK receptor tyrosine kinase): IAGP from ClinVar PMID:25741868
- PMS2 (PMS1 homolog 2, mismatch repair system component): IAGP from ClinVar PMID:23435383
- AKT1 (AKT serine/threonine kinase 1): IAGP from ClinVar PMID:17611497
- PTEN (phosphatase and tensin homolog): IAGP from ClinVar PMID:17213812
- PIK3R1 (phosphoinositide-3-kinase regulatory subunit 1): IAGP from ClinVar PMID:19915146; IAGP from ClinVar PMID:21478295
- TP53 (tumor protein p53): IAGP from ClinVar PMID:11793474; IAGP from ClinVar PMID:12826609; IAGP from ClinVar PMID:24705251; 1 more
- SETD2 (SET domain containing 2, histone lysine methyltransferase): IAGP from ClinVar PMID:27993330
- PIK3CA (phosphatidylinositol-4,5-bisphosphate 3-kinase catalytic subunit alpha): IAGP from ClinVar PMID:15016963; IAGP from ClinVar PMID:15930273; IAGP from ClinVar PMID:17376864; 4 more
- IDH1 (isocitrate dehydrogenase (NADP(+)) 1): IAGP from ClinVar PMID:25741868
- NF1 (neurofibromin 1): IAGP from ClinVar PMID:25741868
- TERT (telomerase reverse transcriptase): IAGP from ClinVar PMID:23348503
- MAX (MYC associated transcriptional regulator X): IAGP from ClinVar PMID:11031250
- ATRX (ATRX chromatin remodeler): IAGP from ClinVar PMID:14592816
- FBXW7 (F-box and WD repeat domain containing 7): IAGP from ClinVar PMID:24436047
- NOTCH1 (notch receptor 1): IAGP from ClinVar PMID:27993330
- PALB2 (partner and localizer of BRCA2): IAGP from ClinVar PMID:25741868
- POLE (DNA polymerase epsilon, catalytic subunit): IAGP from ClinVar PMID:25642631; IAGP from ClinVar PMID:25740784
- EGFR (epidermal growth factor receptor): IAGP from ClinVar PMID:15788655; IAGP from ClinVar PMID:17177598; IAGP from ClinVar PMID:24705251
- NRAS (NRAS proto-oncogene, GTPase): IAGP from ClinVar PMID:17332249
- PTPN11 (protein tyrosine phosphatase non-receptor type 11): IAGP from ClinVar PMID:12161469
- BCORL1 (BCL6 corepressor like 1): IAGP from ClinVar PMID:24705251
- KDM5B (lysine demethylase 5B): IAGP from ClinVar PMID:25741868

Identifier: DOID:0081277
Synonyms: diffuse paediatric-type high-grade glioma, H3-wildtype and IDH-wildtype
Parent terms: is a high grade glioma
